GO term: negative regulation of long-term synaptic depression
Species: Bos taurus
Database: Gene Ontology annotations
Description: Any process that stops, prevents or reduces the frequency, rate or extent of long term synaptic depression.
Identifier: GO:1900453
Synonyms: down regulation of long term synaptic depression; down-regulation of long term synaptic depression; downregulation of long term synaptic depression
Parent terms: is a negative regulation of biological process; is a positive regulation of synaptic transmission; is a regulation of long-term synaptic depression
Regulates: negatively regulates long-term synaptic depression
Aspect: biological process
Evidence codes: IEA electronic annotation

Genes annotated directly (1):
- AGER (advanced glycosylation end-product specific receptor): involved in, IEA
